Organism: Homo sapiens
Source: Enrichr library Rummagene transcription factors
Set type: gene sets mined from supplementary tables of open-access papers
Resource: https://rummagene.com/

Genes (33):
NPHP4 TEAD3 WWC2 YAP1 AMOTL2 SAV1 TJP2 CCN2 CRB2 RASSF6 LIX1 CTNNA2 NF2 FRMD6 RASSF1 LATS2 FJX1 LIMD1 CCN1 AMOT PATJ PALS1 TEAD4 ZDHHC14 TJP1
AMOTL1 WTIP WWC1 CTNNA1 FAT4 DCHS2 YWHAE TEAD1

Set: PMC4434585-NIHMS62644-supplement-Supp Tables.xlsx-Supplementary Table 13-Supplementary Table 13 Curated List Of Mediators Of Hippo Signaling Along With TEAD1 Occupancy And Expression In MPCs TEAD1
Study: PMC4434585
